Organism: Bos taurus
Source: Gene Ontology annotations
Aspect: biological process
Evidence codes: IEA electronic annotation

Genes annotated directly (3):
- SLC22A3 (solute carrier family 22 member 3): involved in, IEA
- SLC18A2 (solute carrier family 18 member A2): involved in, IEA
- SLC18A1 (solute carrier family 18 member A1): involved in, IEA

Further genes annotated to more specific terms (95):
A0AAA9SJ06 A0AAF6YHR7 ABCA1 ABCA4 ABCA5 ABCA7 ABCB11 ABCC11 ABCC2 ABCD3 ABCG1 ABCG4 ABCG5 APOA1 APOA2 APOA4 APOB APOE AQP1 AQP2 AQP3 AQP7 AQP9 ARL8B ARV1
ATP8B1 CD36 FCER1G FLVCR1 GRAMD1C INS KCNQ1 LDLR LIPG LOC132345653 LOC507550 LOC509034 LOC509911 LOC540841 MAPK15 MTTP NPC1 NPC1L1 NPC2 OSBP OSBPL1A OSBPL2 PIP4K2A RALBP1 RBP4
RELCH RILP SCARB1 SCP2 SLC10A2 SLC10A3 SLC10A6 SLC16A1 SLC16A3 SLC18A3 SLC19A2 SLC19A3 SLC22A1 SLC22A2 SLC29A4 SLC2A13 SLC44A1 SLC44A2 SLC51A SLC51B SLC5A11 SLC5A12 SLC5A3 SLC6A2 SLC6A3
SLC6A4 SLCO1C1 SOAT2 STAR STARD3NL STARD4 STARD5 STRA6 SYK TCAP TMEM245 TPCN2 TSKU VIP VPS4A VPS51 VPS52 VPS53 VPS54 WNK4

GO term: organic hydroxy compound transport
The directed movement of an organic hydroxy compound (organic alcohol) into, out of or within a cell, or between cells, by means of some agent such as a transporter or pore. An organic hydroxy compound is an organic compound having at least one hydroxy group attached to a carbon atom.
Identifier: GO:0015850
Synonyms: organic alcohol transport
Parent terms: is a transport
Child terms with annotated genes: serotonin secretion (2); bile acid and bile salt transport (12); lactate transport (4); polyol transmembrane transport (7); myo-inositol transport (3); sterol transport (44); pyridoxine transport (2); ethanolamine transport (4); retinol transport (4); aldosterone secretion (1); corticosterone secretion (1); estradiol secretion (1); catecholamine secretion (2); serotonin uptake (7); catecholamine uptake (8); doxorubicin transport (1)
